# negative regulation of humoral immune response mediated by circulating immunoglobulin (GO:0002924)

Organism: Homo sapiens
Source: miEAA, GO Annotations indirect mature

microRNAs (1):
- hsa-miR-18a-5p
